Organism: Homo sapiens
Source: Harmonizome dataset HMDB Metabolites of Enzymes
Set type: metabolite
Association: protein-metabolite associations by manual literature curation
Measurement: association by literature curation

Genes (108):
- AGK (acylglycerol kinase)
- AKAP13 (A-kinase anchoring protein 13)
- ARAF (A-Raf proto-oncogene, serine/threonine kinase)
- ARHGAP29 (Rho GTPase activating protein 29)
- ARHGAP45 (Rho GTPase activating protein 45)
- ARHGEF2 (Rho/Rac guanine nucleotide exchange factor 2)
- ARHGEF28 (Rho guanine nucleotide exchange factor 28)
- AWAT1 (acyl-CoA wax alcohol acyltransferase 1)
- AWAT2 (acyl-CoA wax alcohol acyltransferase 2)
- BRAF (B-Raf proto-oncogene, serine/threonine kinase)
- CDC42BPA (CDC42 binding protein kinase alpha)
- CDC42BPB (CDC42 binding protein kinase beta)
- CDC42BPG (CDC42 binding protein kinase gamma)
- CDIPT (CDP-diacylglycerol--inositol 3-phosphatidyltransferase)
- CDS1 (CDP-diacylglycerol synthase 1)
- CDS2 (CDP-diacylglycerol synthase 2)
- CEL (carboxyl ester lipase)
- CHPT1 (choline phosphotransferase 1)
- CIT (citron rho-interacting serine/threonine kinase)
- DAGLA (diacylglycerol lipase alpha)
- DAGLB (diacylglycerol lipase beta)
- DEF8 (differentially expressed in FDCP 8 homolog)
- DGAT1 (diacylglycerol O-acyltransferase 1)
- DGAT2 (diacylglycerol O-acyltransferase 2)
- DGAT2L6 (diacylglycerol O-acyltransferase 2 like 6)
- DGKA (diacylglycerol kinase alpha)
- DGKB (diacylglycerol kinase beta)
- DGKD (diacylglycerol kinase delta)
- DGKE (diacylglycerol kinase epsilon)
- DGKG (diacylglycerol kinase gamma)
- DGKH (diacylglycerol kinase eta)
- DGKI (diacylglycerol kinase iota)
- DGKK (diacylglycerol kinase kappa)
- DGKQ (diacylglycerol kinase theta)
- GAL3ST1 (galactose-3-O-sulfotransferase 1)
- GMIP (GEM interacting protein)
- KSR1 (kinase suppressor of ras 1)
- KSR2 (kinase suppressor of ras 2)
- LIPC (lipase C, hepatic type)
- LIPE (lipase E, hormone sensitive type)
- LIPF (lipase F, gastric type)
- LIPG (lipase G, endothelial type)
- LPL (lipoprotein lipase)
- MOGAT1 (monoacylglycerol O-acyltransferase 1)
- MOGAT2 (monoacylglycerol O-acyltransferase 2)
- MOGAT3 (monoacylglycerol O-acyltransferase 3)
- MYO9B (myosin IXB)
- PCYT1A (phosphate cytidylyltransferase 1A, choline)
- PGS1 (phosphatidylglycerophosphate synthase 1)
- PITPNM1 (phosphatidylinositol transfer protein membrane associated 1)
- PLCB1 (phospholipase C beta 1)
- PLCB2 (phospholipase C beta 2)
- PLCB3 (phospholipase C beta 3)
- PLCB4 (phospholipase C beta 4)
- PLCD1 (phospholipase C delta 1)
- PLCD3 (phospholipase C delta 3)
- PLCD4 (phospholipase C delta 4)
- PLCE1 (phospholipase C epsilon 1)
- PLCG1 (phospholipase C gamma 1)
- PLCG2 (phospholipase C gamma 2)
- PLCH1 (phospholipase C eta 1)
- PLCH2 (phospholipase C eta 2)
- PLCZ1 (phospholipase C zeta 1)
- PLEKHM1 (pleckstrin homology and RUN domain containing M1)
- PLEKHM3 (pleckstrin homology domain containing M3)
- PLPP1 (phospholipid phosphatase 1)
- PLPP2 (phospholipid phosphatase 2)
- PLPP3 (phospholipid phosphatase 3)
- PNLIP (pancreatic lipase)
- PNLIPRP1 (pancreatic lipase related protein 1)
- PNLIPRP2 (pancreatic lipase related protein 2 (gene/pseudogene))
- PNLIPRP3 (pancreatic lipase related protein 3)
- PNPLA2 (patatin like domain 2, triacylglycerol lipase)
- PNPLA3 (patatin like domain 3, 1-acylglycerol-3-phosphate O-acyltransferase)
- PNPLA4 (patatin like domain 4, phospholipase and triacylglycerol lipase)
- PRKCA (protein kinase C alpha)
- PRKCB (protein kinase C beta)
- PRKCD (protein kinase C delta)
- PRKCE (protein kinase C epsilon)
- PRKCG (protein kinase C gamma)
- PRKCH (protein kinase C eta)
- PRKCI (protein kinase C iota)
- PRKCQ (protein kinase C theta)
- PRKCZ (protein kinase C zeta)
- PRKD1 (protein kinase D1)
- PRKD2 (protein kinase D2)
- PRKD3 (protein kinase D3)
- RAF1 (Raf-1 proto-oncogene, serine/threonine kinase)
- RAPGEF2 (Rap guanine nucleotide exchange factor 2)
- RASGRP1 (RAS guanyl releasing protein 1)
- RASGRP2 (RAS guanyl releasing protein 2)
- RASGRP4 (RAS guanyl releasing protein 4)
- RASSF1 (Ras association domain family member 1)
- ROCK1 (Rho associated coiled-coil containing protein kinase 1)
- ROCK2 (Rho associated coiled-coil containing protein kinase 2)
- SGMS1 (sphingomyelin synthase 1)
- SGMS2 (sphingomyelin synthase 2)
- SLC27A1 (solute carrier family 27 member 1)
- STAC3 (SH3 and cysteine rich domain 3)
- TNS2 (tensin 2)
- TRPC3 (transient receptor potential cation channel subfamily C member 3)
- TRPC6 (transient receptor potential cation channel subfamily C member 6)
- TRPC7 (transient receptor potential cation channel subfamily C member 7)
- UNC13A (unc-13 homolog A)
- UNC13B (unc-13 homolog B)
- UNC13C (unc-13 homolog C)
- VAV2 (vav guanine nucleotide exchange factor 2)
- VAV3 (vav guanine nucleotide exchange factor 3)

Set: DG(22:2n6/0:0/22:2n6)
Link: http://www.hmdb.ca/metabolites/HMDB56342
